Gene group: Small nucleolar RNAs, H/ACA box (SNORA)
Species: Homo sapiens
Database: HGNC gene groups
Description: H/ACA box snoRNAs have a common secondary structure consisting of a two hairpins and two single-stranded regions termed a hairpin-hinge-hairpin-tail structure. H/ACA snoRNAs also contain conserved sequence motifs known as H box (consensus ANANNA) and the ACA box (ACA). Both motifs are usually located in the single-stranded regions of the secondary structure.
Identifier: HGNC group 846
Parent terms: subgroup of Small nucleolar RNAs

Members (182):
SNORA6 SNORA103 SNORA3C SNORA115 SNORA14A SNORA50C SNORA38 SNORA58 SNORA1 SNORA110 SNORA12 SNORA89 SNORA9 SNORA1B SNORA63C SNORA80E SNORA70B SNORA87 SNORA31 SNORA48 SNORA8 SNORA5B SNORA49 SNORA16B SNORA65
SNORA88 SNORA38B SNORA109 SNORA91 SNORA54 SNORA74C-2 SNORA71D SNORA40B SNORA24 SNORA15B-2 SNORA52 SNORA80A SNORA68 SNORA59A SNORA63B SNORA98 SNORA7A SNORA21 SNORA7B SNORA71A SNORA48B SNORA117 SNORA11C SNORA105A SNORA90
SNORA70D SNORA41B SNORA3A SNORA35 SNORA21B SNORA71B SNORA23 SNORA22C SNORA33 SNORA17B SNORA20 SNORA11F SNORA14B SNORA67 SNORA37 SNORA95 SNORA120 SNORA70F SNORA11D SNORA2A SNORA28 SNORA13 SNORA73A SNORA18 SNORA19
SNORA119 SNORA15B-1 SNORA20B SNORA56 SNORA10B SNORA72 SNORA27 SNORA46 SNORA77 SNORA63D SNORA68B SNORA86 SNORA101B SNORA36B SNORA11 SNORA16A SNORA108 SNORA63E SNORA64 SNORA114 SNORA29 SNORA31B SNORA80B SNORA36A SNORA70G
SNORA81 SNORA80D SNORA10 SNORA70E SNORA24B SNORA25B SNORA51 SNORA77B SNORA50B SNORA105B SNORA75 SNORA22B SNORA5A SNORA73B SNORA107 SNORA69 SNORA100 SNORA44 SNORA60 SNORA25 SNORA9B SNORA22 SNORA3B SNORA11G SNORA101A
SNORA70I SNORA93 SNORA70C SNORA79B SNORA35B SNORA11B SNORA71E SNORA116 SNORA74B SNORA11E SNORA74A SNORA118 SNORA74D SNORA66 SNORA62 SNORA40 SNORA111 SNORA92 SNORA47 SNORA113 SNORA112 SNORA30B SNORA26 SNORA55 SNORA70
SNORA63 SNORA74C-1 SNORA57 SNORA40C SNORA78 SNORA99 SNORA105C SNORA50D SNORA58B SNORA15 SNORA32 SNORA53 SNORA70H SNORA94 SNORA71C SNORA59B SNORA80C SNORA79 SNORA4 SNORA75B SNORA5C SNORA61 SNORA17A SNORA84 SNORA104
SNORA36C SNORA2C SNORA2B SNORA41 SNORA70J SNORA30 SNORA50A
